Organism: Caenorhabditis elegans
Source: WormEnrichr library GO Molecular Function 2018
Set type: genes annotated to a Gene Ontology molecular function

Genes (14):
- C32B5.13 (Peptidase C1A papain C-terminal domain-containing protein)
- ced-3 (Cell death protein 3 subunit p17)
- Y71H2AR.2 (Peptidase C1A papain C-terminal domain-containing protein)
- ced-4 (Cell death protein 4)
- Y113G7B.15 (Pept_C1 domain-containing protein)
- R07E3.1 (Papain family cysteine protease;Pept_C1 domain-containing protein)
- Y51A2D.8 (Cysteine proteinase)
- Y71H2AM.25 (Peptidase C1A papain C-terminal domain-containing protein)
- K02E7.10 (Peptidase C1A papain C-terminal domain-containing protein)
- tag-329 (Cysteine proteinase)
- Y51A2D.1 (Pept_C1 domain-containing protein)
- R09F10.1 (Papain family cysteine protease)
- C32B5.7 (Peptidase C1A papain C-terminal domain-containing protein)
- cpl-1 (Cathepsin L-like)

Gene list: peptidase activator activity involved in apoptotic process (GO:0016505)
